Organism: Bos taurus
Source: Gene Ontology annotations
Aspect: biological process
Evidence codes: IEA electronic annotation; ISS sequence or structural similarity

Genes annotated directly (4):
- MMP14 (matrix metallopeptidase 14): involved in, IEA; ISS
- STAT5A (signal transducer and activator of transcription 5A): involved in, ISS
- STAT5B (signal transducer and activator of transcription 5B): involved in, ISS
- XBP1 (X-box binding protein 1): involved in, ISS

Genes annotated directly: involved in, IEA (4):
CD27, PCID2, NCKAP1L, SYK

Further genes annotated to more specific terms (1):
DDRGK1

GO term: positive regulation of B cell differentiation
Any process that activates or increases the frequency, rate or extent of B cell differentiation.
Identifier: GO:0045579
Synonyms: positive regulation of B lymphocyte differentiation; positive regulation of B-cell differentiation; positive regulation of B-lymphocyte differentiation; up regulation of B cell differentiation; up-regulation of B cell differentiation; upregulation of B cell differentiation
Parent terms: is a regulation of B cell differentiation; is a positive regulation of lymphocyte differentiation; is a positive regulation of B cell activation
Regulates: positively regulates B cell differentiation
Child terms with annotated genes: positive regulation of plasma cell differentiation (2)
